# bone disease

Organism: Homo sapiens
Source: Rat Genome Database disease ontology annotations
Further genes annotated only to more specific terms: 3991
Evidence codes: EXP inferred from experiment; IAGP association of genotype and phenotype; IDA direct assay; IEP expression pattern; ISO sequence orthology; ISS sequence or structural similarity

A connective tissue disease that affects the structure or development of bone or causes an impairment of normal bone function.

Genes annotated directly (22):
- AHR (aryl hydrocarbon receptor): EXP from CTD PMID:36093370
- ALDH7A1 (aldehyde dehydrogenase 7 family member A1): EXP from CTD PMID:25004007
- BMP2 (bone morphogenetic protein 2): EXP from CTD PMID:22023753
- CCN2 (cellular communication network factor 2): ISO PMID:10679821
- CDKN2A (cyclin dependent kinase inhibitor 2A): EXP from CTD PMID:30259626
- CLCN7 (Cl-/H+ antiporter 7): IAGP from ClinVar PMID:11741829; IAGP from ClinVar PMID:16234969; IAGP from ClinVar PMID:25741868
- EPHX1 (epoxide hydrolase 1): IAGP PMID:19657367
- ESR1 (estrogen receptor 1): EXP from CTD PMID:28505433
- FGF2 (fibroblast growth factor 2): IDA PMID:17066631
- JAG1 (jagged canonical Notch ligand 1): EXP from CTD PMID:9207788
- LEPR (leptin receptor): EXP from CTD PMID:28130181
- LRP5 (LDL receptor related protein 5): IAGP from ClinVar PMID:11719191; IAGP from ClinVar PMID:11793484; IAGP from ClinVar PMID:25741868
- LTBP3 (latent transforming growth factor beta binding protein 3): EXP from CTD PMID:19344874
- MMP2 (matrix metallopeptidase 2): EXP from CTD PMID:17440987
- NPR3 (natriuretic peptide receptor 3): ISS from MouseDO
- PON1 (paraoxonase 1): IEP PMID:25322877
- PTK2B (protein tyrosine kinase 2 beta): EXP from CTD PMID:29428397
- SLC39A13 (solute carrier family 39 member 13): EXP from CTD PMID:22228435
- SRC (SRC proto-oncogene, non-receptor tyrosine kinase): IAGP from ClinVar PMID:25741868
- TGFBR2 (transforming growth factor beta receptor 2): EXP from CTD PMID:20358619
- TNFSF11 (TNF superfamily member 11): IAGP from ClinVar PMID:25741868
- TRPV4 (transient receptor potential cation channel subfamily V member 4): EXP from CTD PMID:21964574

Identifier: DOID:0080001
Synonyms: bone diseases; DISORDER OF BONE; skeletal disease; skeletal disorder
Parent terms: is a musculoskeletal system disease; is a connective tissue disease
Child terms with annotated genes: proximal symphalangism (2); bone benign neoplasm (43); spinal disease (2192); neurodevelopmental disorder with hypotonia, language delay, and skeletal defects with or without seizures (2); arterial tortuosity-bone fragility syndrome (1); bone remodeling disease (303); bone development disease (1496); ischemic bone disease (36); bone structure disease (393); bone resorption disease (205); Catel Manzke syndrome (2); geroderma osteodysplasticum (1); paracoccidioidomycosis (15); primary hypertrophic osteoarthropathy (3); cystic echinococcosis (6); bone inflammation disease (1348); arthropathy (1336); Immunoskeletal Dysplasia with Neurodevelopmental Abnormalities (1); NEURODEVELOPMENTAL DISORDER WITH DYSMORPHIC FACIES AND SKELETAL AND BRAIN ABNORMALITIES (1); Bone Malalignment (23); Metabolic Bone Diseases (256); Myoectodermal Gonadal Dysgenesis Syndrome (2); Joint Dislocations (55); Coxa Valga (17); Osteootohepatoenteric Syndrome (1); Bone Neoplasms (1909); Genu Varum (12); Coxa Magna (1); Hamamy Syndrome (1); Infectious Bone Diseases (61); Endocrine Bone Diseases (97); Genu Valgum (38); Bone Cysts (20); visceral leishmaniasis (36); orbital disease (162)
